prolapse of female genital organ
Homo sapiens, Rat Genome Database disease ontology annotations

A female reproductive system disease that is characterized by the descent of one or more of the pelvic structures (bladder, uterus, vagina) from the normal anatomic location toward or through the vaginal opening.

Identifier: DOID:1284
Parent terms: is a female reproductive system disease
Child terms with annotated genes: enterocele (304)
Further genes annotated only to more specific terms: 304
Evidence codes: ISS sequence or structural similarity

Genes annotated directly (1):
- INHBA (inhibin subunit beta A): ISS from MouseDO
